microRNA set: OXSR1
Species: Homo sapiens
Database: miEAA, NPInter mature

microRNAs (27):
hsa-miR-1207-3p, hsa-miR-1236-3p, hsa-miR-126-3p, hsa-miR-141-3p, hsa-miR-149-3p, hsa-miR-150-3p, hsa-miR-302b-3p, hsa-miR-3144-3p, hsa-miR-3173-3p, hsa-miR-3176, hsa-miR-320e, hsa-miR-362-3p, hsa-miR-374a-3p, hsa-miR-376a-3p, hsa-miR-376b-3p, hsa-miR-378a-5p, hsa-miR-4279, hsa-miR-4326, hsa-miR-500b-5p, hsa-miR-520c-3p, hsa-miR-548b-3p, hsa-miR-548d-3p, hsa-miR-587, hsa-miR-656-3p, hsa-miR-875-3p,
hsa-miR-877-3p, hsa-miR-942-5p
